spermatogenic failure 23
Homo sapiens, Rat Genome Database disease ontology annotations

A spermatogenic failure that is characterized by autosomal recessive inheritance of nonobstructive azoospermia that has material basis in mutation in the TEX14 gene on chromosome 17q23.

Identifier: DOID:0070181
Synonyms: SPGF23; TEX14-RELATED CONDITION
Parent terms: is a autosomal recessive disease; is a spermatogenic failure; is a azoospermia
Evidence codes: IAGP association of genotype and phenotype

Genes annotated directly (1):
- TEX14 (testis expressed 14, intercellular bridge forming factor): IAGP from ClinVar; IAGP from OMIM; IAGP from ClinVar PMID:25741868; 1 more
